# GO0002690 positive regulation of leukocyte chemotaxis

Organism: Homo sapiens
Source: miEAA, miRWalk GO mature

microRNAs (13):
hsa-let-7a-5p, hsa-miR-1-3p, hsa-miR-122-5p, hsa-miR-124-3p, hsa-miR-145-5p, hsa-miR-155-5p, hsa-miR-21-5p, hsa-miR-23a-3p, hsa-miR-26a-5p, hsa-miR-26b-5p, hsa-miR-335-5p, hsa-miR-365a-3p, hsa-miR-98-5p
